Organism: Homo sapiens
Source: Harmonizome dataset Pathway Commons Protein-Protein Interactions
Set type: interacting protein
Association: protein-protein associations from low-throughput or high-throughput protein-protein interaction data
Measurement: association by data aggregation

Genes (363):
GNB5 CDC27 CASP3 ANAPC7 HDAC4 FIBP EPPK1 WDR73 AKT1 GOLGA2 CDK1 FAF1 EEF1A1 HPD NPM1 CRELD2 PSMC5 RNF126 CCT8 APP KAT2B SNRNP200 MGMT SCML2 PSMA3
CPNE2 HNF4A SET C2CD5 CDKN1C GADD45B RBBP4 XRCC6 PARP1 TUBA1A CCT7 NKD2 TXN CDK3 RBM14 NCOR2 ZNF135 HSP90AB1 RB1 PIM1 F13A1 BAG6 CCNE2 UBR4 CDKN2A
A1BG FBXO21 MOGS MKRN1 RPL18 HDAC1 CCT5 DDB1 PTP4A2 CDC23 TFDP1 ACTL6B ESR1 MAP3K5 CIZ1 CCNB2 PDHX CDC26 PRPF8 E2F5 GDF9 MCM2 USP11 CEBPA NFE2L2
MNAT1 PPFIBP1 RPA1 IKBKG MCM7 ORC4 AKT2 CDK14 GMNN CDK5R1 TFDP2 RBM48 SDF4 CCNJ ORC2 RBL2 RAI1 IMPDH2 PDHB CCDC85B MAPK15 FOXO1 BCCIP CCT2 VDR
GNB2 TK1 TRMT2A MYC SUPT6H PKMYT1 PHKA1 ORC6 COL4A5 CCND1 PRKCH FBXO32 NRBP1 UBE2E1 DYRK1B VCP STAT3 SP110 ABR DDB2 GADD45G E2F1 PTP4A1 VIM RPL35
CDKN2C UNC119 SETDB1 CDK7 DEAF1 RACK1 CPVL ORC1 CCNA2 PRKCA CDK13 NGFR PKM CCT4 ANAPC11 HNRNPK ANGPT2 NR1H2 CCND3 UBA52 TCOF1 CDKN2D CDC42 FZR1 ANAPC2
KMT2B CXCL13 MSH2 CDC7 TEX11 H4C6 CCT6A EEF1A2 CSAD MCM10 CCT3 ALAS1 CLINT1 JUN TUBB3 SMAD4 PSMD2 VPS51 ORC3 CKS1B CELF3 UBB NR4A1 INPP5K CDC45
ANKRD17 CTSB ZBTB48 CABLES2 NPRL2 SNTB2 TRAP1 HDAC11 LRIF1 CCNE1 HSPA2 PHKG2 APLP1 TUBB SKP2 MCM6 E2F3 RPS27A RPS2 ZNF431 RPS25 PIM2 HSPA9 MCM3 NUCLEOLIN
HSPA1B CDKN1B HSP90AA1 MDM2 TLE1 TOP1 CDC20 IGF2BP1 MAPK14 TAF5L NABP2 ANAPC4 TNIP2 MUC1 DTL SKP1 CCND2 TNIP1 GAPDH RNF144B FLAD1 GADD45A RPS4X CAMK2D SIPA1
EP300 PSME3 CHEK1 BRAP CDC5L TTLL5 TP53 TXNDC11 TRIM39 AKT3 YWHAQ LRPPRC CSNK2B DCLK3 GET4 ORC5 TMEM94 WIZ QARS SLC25A11 HSPA5 E2F2 GSK3B ANAPC10 PUF60
HDAC6 CCNO ZBTB16 CPNE6 MAPK8 UBC RBL1 MAPK1 HOXD8 COPS6 PDE4DIP MCM4 RAVER1 DAPK3 CCNA1 CCNB1 CDK2 CUL1 FGB TSG101 CSNK2A1 TBC1D4 DDAH2 HSPA8 OPTN
ATP6V1A UBE2D1 SBF1 CEP290 RAB1A CDC6 CRTC2 USP4 E2F4 MCM5 CENPB CAMK1 CDKN2B FOXO4 CDK6 CLEC3B DOCK7 PUM1 HNRNPA2B1 TCP1 GCKR DHX9 NCOR1 POLD2 BAD
EIF4EBP3 TUBB2B EFTUD2 FOXO3 UBE2C FBN3 EXT2 STIP1 SUMO3 ATXN3 A2M NMRK2 CDC16 DYNC1I1 ATP5F1B AMOT HERC5 ANAPC1 CCNH ADAMTS10 NTN4 YTHDF1 ANAPC5 RPS9 OTUB1
HMGXB3 HDAC2 KAT5 CDK4 SPRED1 FKBPL CDK5 CHGB MCM8 CDT1 DDX5 CDK18 CUL4A UBR5 TRRAP CKS2 TMSB4X ACTB H1-5 S100A8 IRS4 PIAS2 MED31 MARK2 CABLES1
RPS16 GLUD1 POLR2A MDM4 ING5 GIGYF2 PCNA CREBBP CZIB CCN3 KLHL23 PPFIA1 HADHB

Set: CDKN1A
cyclin-dependent kinase inhibitor 1A (p21, Cip1). This gene encodes a potent cyclin-dependent kinase inhibitor. The encoded protein binds to and inhibits the activity of cyclin-CDK2 or -CDK4 complexes, and thus functions as a regulator of cell cycle progression at G1. The expression of this gene is tightly controlled by the tumor suppressor protein p53, through which this protein mediates the p53-dependent cell cycle G1 phase arrest in response to a variety of stress stimuli. This protein can interact with proliferating cell nuclear antigen (PCNA), a DNA polymerase accessory factor, and plays a regulatory role in S phase DNA replication and DNA damage repair. This protein was reported to be specifically cleaved by CASP3-like caspases, which thus leads to a dramatic activation of CDK2, and may be instrumental in the execution of apoptosis following caspase activation. Multiple alternatively spliced variants have been found for this gene. [provided by RefSeq, Nov 2010] (NCBI Entrez Gene Database, 1026)
Link: http://www.ncbi.nlm.nih.gov/gene/1026
